Set: golgi cisterna
Species: Homo sapiens
Database: Harmonizome dataset LOCATE Curated Protein Localization Annotations
Description: Any of the thin, flattened membrane-bounded compartments that form the central portion of the Golgi complex. (Gene Ontology, GO_0031985)
Link: http://locate.imb.uq.edu.au/searchpages/HumanGO:0031985.shtml
Set type: cellular component
Association: protein-cellular component associations from low-throughput or high-throughput protein localization assays
Measurement: association by data aggregation

Genes (30):
ABO, ATL1, B3GALT6, B4GALNT2, B4GALT1, B4GALT2, B4GALT3, B4GALT4, B4GALT6, B4GALT7, FKTN, FUT1, FUT7, FUT9, GALNT3, GLG1, HS6ST1, MGAT1, NAGPA, RAB31, RAB33B, ST3GAL1, ST3GAL2, ST3GAL3, ST3GAL5,
ST6GAL1, TMED10, TNFRSF17, TP53, ZDHHC3
